Relations of Homo sapiens SMARCD3 in curated interaction databases, through Pathway Commons

SMARCD3 interacts with ACTB (IntAct) [PMID 18765789]; ACTC1 (BioGRID) [PMID 24981860]; ACTL6A (IntAct/BioGRID) [PMID 18765789, 24981860, 26344197]; APEX1 (BioGRID) [PMID 28986522]; ARHGAP1 (HPRD) [PMID 14697242]; ARID1A (IntAct/BioGRID) [PMID 18765789, 22939629, 24981860, 26344197, 34591612, 35271311 and 1 more]; ARID1B (IntAct/BioGRID) [PMID 18765789, 24981860, 26344197]; ARID2 (BioGRID) [PMID 24981860]; ARPC2 (BioGRID) [PMID 24981860]; BCL7A (IntAct/BioGRID) [PMID 24981860, 26344197, 28514442, 33961781]; BCL7B (BioGRID) [PMID 24981860, 26344197]; BCL7C (IntAct/BioGRID) [PMID 24981860, 26344197, 28514442, 33961781]; BICRA (BioGRID) [PMID 24981860]; BRD7 (DIP/BioGRID) [PMID 20130577, 24981860, 30940648]; BRD9 (BioGRID) [PMID 24981860]; CCNE1 (HPRD) [PMID 9891079]; CHD7 (IntAct/DIP) [PMID 20130577]; CPSF2 (BioGRID) [PMID 22939629]; CRNKL1 (BioGRID) [PMID 22939629]; DDIT3 (BioGRID) [PMID 30962207]; DPF1 (BioGRID) [PMID 24981860, 33961781]; DPF2 (IntAct/BioGRID) [PMID 24981860, 26186194, 26344197, 28514442, 33961781]; DPF3 (IntAct/BioGRID) [PMID 18765789, 24981860, 26186194, 28514442, 33961781, 35945219]; ERG (IntAct/BioGRID) [PMID 35140242]; ESR1 (BioGRID/HPRD) [PMID 14701856, 17363140].
SMARCD3 interacts with ESRRA (BioGRID) [PMID 14701856]; ETS1 (IntAct/BioGRID) [PMID 35140242]; FAM168A (BioGRID) [PMID 33961781]; FANCA (HPRD) [PMID 11726552]; FLI1 (BioGRID) [PMID 30962207]; FOS (IntAct/BioGRID) [PMID 35140242]; GRB2 (IntAct) [PMID 17474147]; HMGB1 (BioGRID) [PMID 26344197]; HNF1B (IntAct/BioGRID) [PMID 35140242]; HNF4A (IntAct/BioGRID) [PMID 35140242]; HNRNPH1 (BioGRID) [PMID 26760575]; IRF1 (IntAct/BioGRID) [PMID 35140242]; JUN (BioGRID/HPRD) [PMID 14701856]; KPNA1 (BioGRID) [PMID 33961781]; KPNA2 (BioGRID) [PMID 24981860, 33961781]; LHX1 (IntAct/BioGRID) [PMID 35140242]; LIN28A (IntAct) [PMID 34816099]; MAPK14 (BioGRID) [PMID 22068056]; MDC1 (IntAct/BioGRID) [PMID 29656893]; MYC (BioGRID) [PMID 35013218]; MYCN (BioGRID) [PMID 19997598]; MYOD1 (IntAct/BioGRID) [PMID 22068056, 35140242]; NFIX (IntAct/BioGRID) [PMID 35140242]; NPM1 (BioGRID) [PMID 17363140]; NR1H4 (BioGRID/HPRD) [PMID 14701856].
SMARCD3 interacts with NR4A1 (BioGRID) [PMID 33087562]; NR5A1 (HPRD) [PMID 14701856]; NR5A2 (HPRD) [PMID 14701856]; NUP50 (IntAct/BioGRID) [PMID 26186194, 28514442, 33961781]; PARP1 (DIP) [PMID 20130577]; PAX6 (IntAct/BioGRID) [PMID 35140242]; PAX7 (IntAct/BioGRID) [PMID 35140242]; PBRM1 (IntAct/DIP/BioGRID) [PMID 18765789, 20130577, 24981860]; PBX1 (BioGRID/HPRD) [PMID 14701856]; PHF10 (BioGRID) [PMID 24981860]; PLEKHA4 (BioGRID) [PMID 31091453]; PML (BioGRID) [PMID 17363140]; POLR2D (BioGRID) [PMID 22939629, 26344197]; PPARG (IntAct/BioGRID/HPRD) [PMID 14701856]; RANBP3 (BioGRID) [PMID 26344197]; RARA (BioGRID) [PMID 17363140]; RARB (BioGRID) [PMID 17363140]; RARG (BioGRID) [PMID 17363140]; RELB (IntAct/BioGRID) [PMID 28514442, 33961781]; RORA (BioGRID/HPRD) [PMID 14701856]; RXRA (BioGRID/HPRD) [PMID 14701856, 17363140]; SMARCA2 (IntAct/BioGRID) [PMID 14701856, 18765789, 22939629, 24981860, 26344197, 31753913]; SMARCA4 (IntAct/DIP/BioGRID/HPRD) [PMID 14701856, 18765789, 20130577, 22068056, 22939629, 24981860 and 5 more]; SMARCB1 (IntAct/DIP/BioGRID) [PMID 18765789, 20130577, 22939629, 24981860, 26344197, 30108113 and 2 more]; SMARCC1 (IntAct/DIP/BioGRID/HPRD) [PMID 9891079, 18765789, 20130577, 24981860, 26344197].
SMARCD3 interacts with SMARCC2 (IntAct/DIP/BioGRID) [PMID 18765789, 20130577, 20305087, 24981860, 26344197, 28514442 and 2 more]; SMARCD1 (IntAct/DIP/BioGRID) [PMID 20130577, 24981860, 26186194, 28514442, 33961781, 35271311]; SMARCD2 (IntAct/DIP/BioGRID) [PMID 18765789, 20130577, 24981860]; SMARCE1 (IntAct/DIP/BioGRID) [PMID 18765789, 20130577, 20305087, 22939629, 24981860, 26186194 and 4 more]; SP7 (IntAct/BioGRID) [PMID 35140242]; SREBF1 (BioGRID/HPRD) [PMID 14701856]; SS18 (IntAct/BioGRID) [PMID 24981860, 26186194, 28514442, 33961781]; SS18L1 (BioGRID) [PMID 24981860]; SS18L2 (BioGRID) [PMID 33961781]; SSX2 (BioGRID) [PMID 24981860, 26186194, 28514442, 33961781]; SSX2B (BioGRID) [PMID 24981860, 26186194, 28514442, 33961781]; STARD13 (BIND/BioGRID) [PMID 14697242]; STK11IP (BioGRID) [PMID 24981860]; TBL1X (BioGRID) [PMID 26344197]; TBL1XR1 (BioGRID) [PMID 26344197]; TEAD1 (IntAct/BioGRID) [PMID 35140242]; TEX13B (BioGRID) [PMID 33961781]; THAP7 (BioGRID) [PMID 33961781]; TIPARP (BioGRID) [PMID 35439318]; TNNC2 (BioGRID) [PMID 33961781]; TP53BP1 (IntAct) [PMID 29656893]; UPF2 (BioGRID) [PMID 26344197]; WWP2 (BioGRID) [PMID 33961781].
SMARCD3 is in a complex with ACTB (IntAct) [PMID 9843504, 9845365, 10884406, 11073988, 11790558, 12620226 and 5 more]; ACTL6A (IntAct/CORUM) [PMID 9843504, 9845365, 10884406, 11073988, 11238380, 11790558 and 6 more]; ACTL6B (IntAct) [PMID 9843504, 9845365, 10884406, 11073988, 11790558, 12620226 and 5 more]; ARID1A (IntAct/CORUM) [PMID 9843504, 9845365, 10884406, 11073988, 11238380, 11790558 and 5 more]; ARID1B (IntAct) [PMID 9843504, 9845365, 10884406, 11073988, 11790558, 12620226 and 5 more]; DPF1 (IntAct) [PMID 9843504, 9845365, 10884406, 11073988, 11790558, 12620226 and 5 more]; DPF3 (IntAct) [PMID 9843504, 9845365, 10884406, 11073988, 11790558, 12620226 and 5 more]; HDAC1 (CORUM) [PMID 11238380]; HDAC2 (CORUM) [PMID 11238380]; PHF10 (IntAct) [PMID 9843504, 9845365, 10884406, 11073988, 11790558, 12620226 and 5 more]; PRMT5 (CORUM) [PMID 11238380]; RBBP4 (CORUM) [PMID 11238380]; SIN3A (CORUM) [PMID 11238380]; SMARCA2 (IntAct/CORUM) [PMID 9843504, 9845365, 10884406, 11073988, 11238380, 11790558 and 6 more]; SMARCA4 (IntAct/CORUM) [PMID 9843504, 9845365, 10884406, 11073988, 11238380, 11790558 and 6 more]; SMARCB1 (IntAct/CORUM) [PMID 9843504, 9845365, 10884406, 11073988, 11238380, 11790558 and 6 more]; SMARCC1 (IntAct/CORUM) [PMID 9843504, 9845365, 10884406, 11073988, 11238380, 11790558 and 6 more]; SMARCC2 (IntAct/CORUM) [PMID 9843504, 9845365, 10884406, 11073988, 11238380, 11790558 and 6 more]; SMARCD1 (IntAct/CORUM) [PMID 9843504, 9845365, 10884406, 11073988, 11238380, 11790558 and 6 more]; SMARCD2 (IntAct/CORUM) [PMID 9843504, 9845365, 10884406, 11073988, 11238380, 11790558 and 6 more]; SMARCE1 (IntAct/CORUM) [PMID 9843504, 9845365, 10884406, 11073988, 11238380, 11790558 and 6 more].